Organism: Homo sapiens
Source: HGNC gene groups

Members (3):
- VIPR2
- ADCYAP1R1 (ADCYAP receptor type I)
- VIPR1

Gene group: Vasoactive intestinal peptide family receptors
Identifier: HGNC group 264
Parent terms: subgroup of G protein-coupled receptors, Class B secretin-like
